BACTERIAL INFECTIOUS DISEASE
Homo sapiens, Enrichr library Jensen DISEASES Experimental 2025

Set type: genes associated with a disease
Resource: http://diseases.jensenlab.org/

Genes (84):
- ADGB (androglobin)
- ADO (2-aminoethanethiol dioxygenase)
- ATF3 (activating transcription factor 3)
- BAD (BCL2 associated agonist of cell death)
- BATF3 (basic leucine zipper ATF-like transcription factor 3)
- BBS9 (Bardet-Biedl syndrome 9)
- BMPER (BMP binding endothelial regulator)
- C1orf141 (chromosome 1 open reading frame 141)
- C6orf15 (chromosome 6 open reading frame 15)
- CATSPERZ (catsper channel auxiliary subunit zeta)
- CCDC122 (coiled-coil domain containing 122)
- CCDC88B (coiled-coil and HOOK domain protein 88B)
- CCHCR1 (coiled-coil alpha-helical rod protein 1)
- CDH18 (cadherin 18)
- CFH (complement factor H)
- CFHR1 (complement factor H related 1)
- CFHR3 (complement factor H related 3)
- CFHR4 (complement factor H related 4)
- CTSB (cathepsin B)
- CYLD (CYLD lysine 63 deubiquitinase)
- DEFB135 (defensin beta 135)
- DEFB136 (defensin beta 136)
- EGR2 (early growth response 2)
- ENOX1 (ecto-NOX disulfide-thiol exchanger 1)
- ESRRA (estrogen related receptor alpha)
- EXT1 (exostosin glycosyltransferase 1)
- FDFT1 (farnesyl-diphosphate farnesyltransferase 1)
- FKBP2 (FKBP prolyl isomerase 2)
- GPR137 (G protein-coupled receptor 137)
- HAS1 (hyaluronan synthase 1)
- HLA-B (major histocompatibility complex, class I, B)
- HLA-C (major histocompatibility complex, class I, C)
- HLA-DQA1 (major histocompatibility complex, class II, DQ alpha 1)
- HLA-DRB1 (major histocompatibility complex, class II, DR beta 1)
- HLA-DRB5 (major histocompatibility complex, class II, DR beta 5)
- IL12B (interleukin 12B)
- IL18R1 (interleukin 18 receptor 1)
- IL18RAP (interleukin 18 receptor accessory protein)
- IL23R (interleukin 23 receptor)
- IL33R (interleukin 33 receptor)
- IL36R (interleukin 36 receptor)
- KCNK4 (potassium two pore domain channel subfamily K member 4)
- LACC1 (laccase domain multifunctional purine nucleosidase 1)
- LITAF (lipopolysaccharide induced TNF factor)
- MED30 (mediator complex subunit 30)
- MUC22 (mucin 22)
- NKD1 (NKD inhibitor of Wnt signaling pathway 1)
- NOD2 (nucleotide binding oligomerization domain containing 2)
- NSL1 (NSL1 component of MIS12 kinetochore complex)
- OSGIN2 (oxidative stress induced growth inhibitor family member 2)
- PLCB3 (phospholipase C beta 3)
- POU5F1 (POU class 5 homeobox 1)
- PPARG (peroxisome proliferator activated receptor gamma)
- PPP1R14B (protein phosphatase 1 regulatory inhibitor subunit 14B)
- PRDX5 (peroxiredoxin 5)
- PRM1 (protamine 1)
- PRM2 (protamine 2)
- PRM3 (protamine 3)
- PSORS1C1 (psoriasis susceptibility 1 candidate 1)
- PSORS1C2 (psoriasis susceptibility 1 candidate 2)
- RAB32 (RAB32, member RAS oncogene family)
- RIPK2 (receptor interacting serine/threonine kinase 2)
- RMI2 (RecQ mediated genome instability 2)
- ROR1 (ROR family WNT receptor 1)
- RPS6KA4 (ribosomal protein S6 kinase A4)
- SIGLEC14 (sialic acid binding Ig like lectin 14)
- SIGLEC5 (sialic acid binding Ig like lectin 5)
- SIGLEC6 (sialic acid binding Ig like lectin 6)
- SLC35D1 (solute carrier family 35 member D1)
- SNX20 (sorting nexin 20)
- SPACA6 (sperm acrosome associated 6)
- STAT1 (signal transducer and activator of transcription 1)
- STAT4 (signal transducer and activator of transcription 4)
- SYN2 (synapsin II)
- TATDN3 (TatD DNase domain containing 3)
- TCF19 (transcription factor 19)
- TEX48 (testis expressed 48)
- TNC (tenascin C)
- TNFSF15 (TNF superfamily member 15)
- TNFSF8 (TNF superfamily member 8)
- TNP2 (transition protein 2)
- TRMT112 (tRNA methyltransferase activator subunit 11-2)
- UBE2U (ubiquitin conjugating enzyme E2 U)
- ZNF175 (zinc finger protein 175)
